ZNF43 (zinc finger protein 43)
Homo sapiens, DoRothEA, low-confidence levels D and E

Confidence scale: A (highest, curated) to E (lowest, predicted from motifs or co-expression)

Confidence E, positive mode of regulation (205):
CBR4, ZNF675, ORMDL1, RBAK, CACNA2D4, CFAP418, RPP30, PAN3, ZNF268, NSUN3, NHLRC3, SEPSECS, ZNF714, ZNF136, ZNF431, FAM221A, RFC5, AKAP10, ZMYM1, OSGEPL1, ZSCAN12, PIGB, CASP2, APH1B, ZIK1,
ZNF100, SAMD9, LPXN, ZNF175, PALB2, ZNF253, ZWILCH, ZNF396, CCDC88A, ZNF254, SNX4, FANCL, ZNF224, SLC35E3, RAD17, ZNF75A, C4orf46, ZNF429, ZNF626, PLEKHA5, FANCD2, ZMYM4, STXBP3, ZNF439, PRKAA1,
ZNF596, DPY19L4, ZNF736, ZNF75D, ERMAP, ELMOD2, ZFP30, ZNF652, ARHGAP11A, TMEM67, TMEM128, RMDN2, C17orf75, TUBGCP3, ALG10B, CCDC122, DMAC2L, SLC25A16, C10orf88, FAM111A, MIS18BP1, KDM3B, HELQ, PSME3IP1, ZNF257,
BROX, ZNF180, MAT2B, PIK3C3, SCYL3, TTC34, SETDB1, ABRAXAS1, NUP43, ZNF107, TBCEL, SLFN12, HAUS1, USP33, PARPBP, ZNF33A, FKTN, ZNF708, MMS22L, NBPF11, ZNF225, DUS4L, ZNF726, ZNF684, ZNF226,
FANCM, STIM2, ZKSCAN4, ZNF530, RCOR3, UPF3A, PARP11, RNF170, TMEM168, SAXO6, NUDT12, GAB3, DSN1, MTX3, MFSD8, NBPF12, ZNF662, FBXO4, TMEM62, ZNF682, PPIP5K2, TTC8, USP51, ZKSCAN3, CUL5,
KIF22, SLC24A1, COX11, ERMARD, GPALPP1, ZNF93, ZNF621, ASTE1, ZNF85, ZNF681, POC5, ZNF624, ZNF383, DENND10, TRAPPC13, IFT25, TRIM13, THUMPD1, BBS4, NUP107, LEPROT, EXO5, DENND6A, HERC6, SLFN5,
GTPBP10, ZNF182, ZNF611, NUDT6, PEX1, CBX5, GRPEL2, CUL4B, IFT88, LRIG2, ZNF641, ZNF546, RMP64, DPP8, RMI1, PPIL3, ETAA1, TNKS, PGGT1B, SLC35A5, POLI, CEP57, TASOR, MGME1, POT1,
ZNF737, TENT2, ZNF430, GORAB, COX18, ZNF486, SEPHS1, ZNF606, ZNF738, TMX3, IFT70A, RAD51D, FANCI, GABPB1, PMS1, HELLS, SLC35B3, RBM45, ZCCHC4, HAUS6, RBM43, ANGEL2, ZFP69, ATG101, ZNF92,
PPWD1, NDC1, PARP4, SLC18B1, ZNF440
